Organism: Drosophila melanogaster
Source: Gene Ontology annotations
Aspect: biological process
Evidence codes: IBA biological aspect of ancestor; IMP mutant phenotype

Genes annotated directly (2):
- angel (angel): involved in, IMP PMID:36180430; IBA
- MTPAP (mitochondrial poly(A) polymerase): involved in, IMP PMID:27176048

GO term: mitochondrial mRNA 3'-end processing
Any process involved in forming the mature 3' end of an mRNA molecule that derives from the mitochondrial genome.
Identifier: GO:0090616
Parent terms: is a mitochondrial RNA 3'-end processing; is a mRNA 3'-end processing; is a mitochondrial mRNA processing
